RPS6KA6 (ribosomal protein S6 kinase A6)
Homo sapiens, KEA3, PhosphoNetworks.rawKSI library

Content: substrates found on protein microarrays (PhosphoNetworks)

Substrates (69):
ABI2, ASAP2, BRCA1, CENPS, CHIC2, CPTP, CSRP1, CSRP3, CTTN, DHX29, DRG1, EIF4H, ETF1, FHL2, FIP1L1, FOXN3, GATA3, GPBP1L1, HHAT, HIRIP3, HLCS, KHDRBS1, KHDRBS2, LRRFIP1, MBNL3,
MEIS2, MITF, MPP1, MTA1, NOL7, NXT1, PDCD5, PPIE, PQBP1, PRDM10, PRKAR1A, R3HDM2, RAP1A, RBM38, RIPK3, RMDN3, RUVBL2, SAFB2, SMARCC2, SMUG1, SMYD2, SNUPN, SPAG7, SSBP4, SSX2,
SSX3, SSX4, TCEAL6, TRIM26, TSC22D4, TSN, UBE2K, UPK3A, UTP18, XPA, XRCC4, ZC3H7A, ZHX1, ZMYM3, ZNF414, ZNF428, ZNF519, ZNF765, ZNF784
